GO term: nucleoplasmic side of nuclear pore
Species: Rattus norvegicus
Database: Gene Ontology annotations
Description: The side of the nuclear pore complex (NPC) that faces the nucleoplasm.
Identifier: GO:1990875
Synonyms: nucleoplasmic side of NPC; nucleoplasmic side of nuclear pore complex; nucleoplasmic side of nucleopore
Parent terms: is a cellular anatomical structure; part of nuclear pore
Aspect: cellular component
Evidence codes: IDA direct assay

Genes annotated directly (1):
- Nup153 (nucleoporin 153): located in, IDA PMID:8422679
